growth plate cartilage axis specification
Mus musculus, Gene Ontology annotations

The establishment, maintenance and elaboration of the columnar cartilage along the axis of a long bone that contributes to bone growth.

Identifier: GO:0003421
Parent terms: is a axis specification; part of growth plate cartilage morphogenesis
Aspect: biological process
Evidence codes: IEA electronic annotation; ISO sequence orthology

Genes annotated directly (1):
- Stc1 (stanniocalcin 1): involved in, IEA; ISO
